Phenotype: Mesoaxial hand polydactyly
Species: Homo sapiens
Database: Human Phenotype Ontology gene annotations
Description: The presence of a supernumerary finger (not a thumb) involving the third or fourth metacarpal with associated osseous syndactyly.
Identifier: HP:0006159
Synonyms: Interdigital finger polydactyly
Parent terms: is a Hand polydactyly; is a Mesoaxial polydactyly
Child terms with annotated genes: Polydactyly affecting the 2nd finger (2); Polydactyly affecting the 3rd finger (4); Polydactyly affecting the 4th finger (1)

Genes with this phenotype in their diseases (10):
- GLI3 (GLI family zinc finger 3): Pallister-Hall syndrome (OMIM:146510)
- RAB34 (RAB34, member RAS oncogene family): orofaciodigital syndrome 20 (OMIM:620718, 2/4)
- TFAP2B (transcription factor AP-2 beta): Char syndrome (ORPHA:46627, frequent)
- HOXD13 (homeobox D13): synpolydactyly type 1 (OMIM:186000)
- IFT27 (intraflagellar transport 27): Bardet-Biedl syndrome 19 (OMIM:615996, 1/1)
- MAP3K20 (mitogen-activated protein kinase kinase kinase 20): split-foot malformation-mesoaxial polydactyly syndrome (OMIM:616890)
- LZTFL1 (leucine zipper transcription factor like 1): Bardet-Biedl syndrome 17 (OMIM:615994, 2/2)
- MKKS (MKKS centrosomal shuttling protein): McKusick-Kaufman syndrome (OMIM:236700)
- FAM149B1 (family with sequence similarity 149 member B1): Joubert syndrome 36 (OMIM:618763, 4/4)
- CPLANE1 (ciliogenesis and planar polarity effector complex subunit 1): orofaciodigital syndrome type 6 (OMIM:277170, 6/12)

Further genes annotated to more specific terms (3):
- TWIST1 (twist family bHLH transcription factor 1)
- CHSY1 (chondroitin sulfate synthase 1)
- FGFR2 (fibroblast growth factor receptor 2)
